Gene set: Torsades de Pointes
Species: Homo sapiens
Database: Enrichr library DisGeNET
Set type: genes associated with a disease
Resource: https://www.disgenet.org

Genes (20):
KCNQ1 KCNE1 ADRB1 KCNE2 C18ORF21 SLCO1B1 CYP2D6 ANK2 NAA10 ADRA2C CYP3A4 SLCO3A1 KCNH2 KCNA3 SNTA1 SCN5A KCNA4 KCNA5 KCNK3 EEF1A2
